Organism: Xenopus tropicalis
Source: Alliance of Genome Resources disease annotations
Evidence codes: IEA electronic annotation

Associated genes (10):
- LOC100497157 (tubulin alpha-1A chain): implicated via orthology, IEA based on TUB3 (Sce)
- tuba1al (tubulin alpha 1a like): implicated via orthology, IEA based on TUB3 (Sce)
- tuba1b (tubulin alpha 1b): implicated via orthology, IEA based on TUB3 (Sce)
- tuba1c (tubulin alpha 1c): implicated via orthology, IEA based on TUB3 (Sce)
- tuba1cl (tubulin alpha 1c like gene 1): implicated via orthology, IEA based on TUB3 (Sce)
- tuba1cl.3 (tubulin alpha 1c like, gene 3): implicated via orthology, IEA based on TUB3 (Sce)
- tuba1l (tubulin alpha 1 like): implicated via orthology, IEA based on TUB3 (Sce)
- tuba4a (tubulin alpha 4a): implicated via orthology, IEA based on TUB3 (Sce)
- tuba5 (tubulin alpha 5): implicated via orthology, IEA based on TUB3 (Sce)
- tubal3 (tubulin alpha like 3 gene 1): implicated via orthology, IEA based on TUB3 (Sce)

Disease: osteoblastoma
A bone benign neoplasm of the bone that is characterized by clinical and histological similarity to osteoid osteomas.
Identifier: DOID:0060098
Synonyms: giant osteoid osteoma; giant osteoid osteomas; osteoblastomas
Parent terms: is a bone benign neoplasm; is a Bone Tissue Neoplasms
